Set: NCIH660
Species: Homo sapiens
Database: Harmonizome dataset CCLE Cell Line Gene Mutation Profiles
Description: Homo sapiens (human) lung; small cell lung cancer cell line, extrapulmonary origin; established from a 63 years adult caucasian male. Morphology: epithelial; cell type: neuroendocrine; Tumor stage E; derived from metastatic site: lymph node. (BRENDA Tissue and Enzyme Source Ontology, BTO_0001970)
Set type: cell line
Association: gene-cell line associations by mutation of gene in cell line
Measurement: gene mutation by hybrid capture sequencing

Genes (68):
ABL2, ACACA, ADAM17, ADAM28, ADGRG4, AKAP12, AKAP9, ALPK1, ALPK2, CDK18, CEP43, CLTCL1, CXCL12, CYP17A1, DICER1, EGFR, EPHA3, EPHA6, ETV1, FGFR3, FMN2, FN1, FOXP1, GRIA3, GUCY2C,
HIF1A, HNF1A, ILK, ING1, ITPR2, JARID2, KAT6B, KLK7, MAML3, MAP3K1, MAP3K12, MAP3K14, MAP3K8, MECOM, MMP1, MYLK, NAV3, NCAM1, NCOA3, NEDD9, NEK3, NOS3, NR1H2, PAX3, PAXIP1,
PDE4DIP, PGGT1B, PIK3C2A, PIK3C2G, PMS1, PRKDC, RECQL4, ROS1, RPS6KL1, SPEN, STK31, TACC3, TEC, TG, TP63, TSC1, TTN, VEGFC
